# Aplasia/Hypoplasia of the radius

Organism: Homo sapiens
Source: DisGeNET, all sources
Class: Finding

Score 0.1 to 0.3 (45):
BRCA1, BRCA2, DHCR7, ERCC4, FANCA, FANCC, FANCD2, FANCE, FANCB, FANCF, FANCG, FGFR1, HOXD13, MMP9, MMP13, MYH3, PITX1, RAD51, RAD51C, REV3L, SHH, TBX5, TGFB1, TNNI2, TNNT3,
TPM2, XRCC2, ZBTB16, RECQL4, MACROH2A1, SF3B4, MAD2L2, PLXND1, UBE2T, FANCL, RFWD3, FANCI, ERGIC1, FANCM, FKBP10, LMBR1, PALB2, BRIP1, SLX4, NALCN

UMLS: C2749463
